Adult Refsum Disease, 1
Rattus norvegicus, Rat Genome Database disease ontology annotations

Identifier: DOID:9003094
Parent terms: is a Refsum disease
Evidence codes: ISO sequence orthology

Genes annotated directly (1):
- Phyh (phytanoyl-CoA 2-hydroxylase): ISO from ClinVar PMID:10767344
